Organism: Bos taurus
Source: Gene Ontology annotations
Aspect: biological process
Evidence codes: ISS sequence or structural similarity

Genes annotated directly (1):
- NPR3 (natriuretic peptide receptor 3): involved in, ISS

GO term: osteoclast proliferation
The multiplication or reproduction of osteoclasts, resulting in the expansion of an osteoclast cell population. An osteoclast is a specialized phagocytic cell associated with the absorption and removal of the mineralized matrix of bone tissue, which typically differentiates from monocytes.
Identifier: GO:0002158
Parent terms: is a leukocyte proliferation
